RAPSN (Homo sapiens): relations recorded in curated interaction databases

RAPSN interacts with ATXN1 (IntAct) [PMID 32814053]; BAG3 (BioGRID) [PMID 23824909]; CCT2 (BioGRID) [PMID 33961781]; CHRNA4 (BioGRID) [PMID 11342559]; CHRNB1 (HPRD) [PMID 16280586]; DAG1 (BioGRID/HPRD) [PMID 7619516, 11342559]; DLG1 (IntAct) [PMID 29144123, 30126976]; GRB2 (HPRD) [PMID 9856458]; HERC1 (BioGRID) [PMID 26186194, 33961781]; HSP90AA1 (BioGRID) [PMID 22939624]; HSP90AB1 (IntAct) [PMID 22939624]; HSPA2 (BioGRID) [PMID 33961781]; HTT (IntAct) [PMID 32814053]; KCMF1 (BioGRID) [PMID 33961781]; KHDRBS1 (BioGRID/HPRD) [PMID 9804166]; KLHL8 (BioGRID) [PMID 19158078]; MUSK (HPRD) [PMID 9136771]; OPTN (IntAct) [PMID 32814053]; PRKN (BioGRID) [PMID 35256949]; SERPINH1 (IntAct) [PMID 32814053]; SMAD1 (BIND) [PMID 15761153]; SMURF1 (BIND) [PMID 15761153]; SNCA (IntAct) [PMID 32814053]; TCP1 (BioGRID) [PMID 33961781]; TGFBR2 (IntAct) [PMID 32814053].
RAPSN interacts with TRIM54 (IntAct/BioGRID) [PMID 31391242]; TUSC2 (BioGRID) [PMID 33961781]; UBE2Z (IntAct/BioGRID) [PMID 19549727]; UBR4 (BioGRID) [PMID 33961781]; ZZEF1 (BioGRID) [PMID 33961781].